Compound: BIIE0246
Species: Homo sapiens
Database: Probes & Drugs

Targets (8):
- MAPT (microtubule associated protein tau): biochemical pActivity 4.55
- FTL (ferritin light chain): biochemical pActivity 4.55
- FFP: biochemical pActivity 4.25
- CYP3A4 (cytochrome P450 family 3 subfamily A member 4): biochemical pActivity 4.9
- NPY2R (neuropeptide Y receptor Y2): antagonist; biochemical pActivity 8.0
- MEN1 (menin 1): biochemical pActivity 5.75
- KMT2A (lysine methyltransferase 2A): biochemical pActivity 5.75
- ALOX15 (arachidonate 15-lipoxygenase): biochemical pActivity 4.7
